# ZSCAN30 (zinc finger and SCAN domain containing 30)

Organism: Homo sapiens
Source: GTRD 20.06
Method: at least one ChIP-seq meta-cluster of the factor in the promoter, -1000 to +100 bp from the transcription start site

Bound genes (1921):
AAAS, AARS2, ABCC5, ABHD12, ABHD13, ABHD14A, ABHD14A-ACY1, ABHD14B, ABHD6, ABI2, ABL2, AC001226.1, AC002456.1, AC004771.4, AC004803.1, AC004839.2, AC005332.4, AC005696.1, AC006058.3, AC008438.2, AC008572.1, AC009133.4, AC011445.2, AC011815.1, AC015726.2,
AC016773.1, AC018730.1, AC020765.2, AC022098.4, AC022784.3, AC024267.6, AC027682.6, AC034102.3, AC034102.6, AC051619.8, AC067750.1, AC068418.1, AC073314.1, AC073957.1, AC078846.1, AC079305.1, AC079414.3, AC079834.2, AC080013.5, AC087623.2, AC092143.2, AC100835.1, AC103724.3, AC110285.5, AC113398.2,
AC116036.2, AC118553.1, AC124067.1, AC124276.1, AC138207.4, AC138932.5, AC139530.1, AC140725.1, AC145285.3, AC233992.3, AC242426.2, AC242426.3, AC243585.2, AC244453.2, ACACB, ACAT2, ACIN1, ACTB, ACTN1, ACTN1-DT, ADAMTS3, ADAMTS7P4, ADAMTSL5, ADAP2, ADAR,
ADCK5, ADCY9, ADD2, ADGRL1, ADGRV1, ADIPOR1, ADNP, ADPGK, ADPRHL1, ADPRS, ADRA2C, ADSS1, AFF1, AFF3, AFG2A, AFG3L1P, AGAP3, AGK, AGK-DT, AHSA2P, AIF1L, AIG1, AKAIN1, AKAP19, AKR7A2,
AKT2, AL031665.2, AL049648.1, AL137060.3, AL138831.2, AL139288.1, AL157904.1, AL158211.3, AL162171.1, AL162464.1, AL358115.1, AL358933.1, AL359915.1, AL450992.1, AL512288.1, AL512625.2, AL592431.1, AL645939.4, ALDH1A2, ALDH1L1, ALDH1L2, ALDH7A1, ALG1, ALG5, ALG6,
ALKBH3, AMOTL1, AMOTL2, ANAPC4, ANK3, ANKLE2, ANKRD16, ANKRD2, ANKRD40, ANKRD63, ANKS1B, ANKS3, ANO8, ANTKMT, ANXA11, ANXA5, AP001062.2, AP001178.1, AP001267.2, AP001437.1, AP2A2, AP3B1, AP3M2, AP3S2, AP4E1,
AP5S1, APC2, APP, APP-DT, ARF1, ARFGAP3, ARFRP1, ARHGAP12, ARHGAP22, ARHGAP28, ARHGAP29-AS1, ARHGAP44, ARHGAP45, ARHGDIA, ARHGEF11, ARHGEF12, ARHGEF28, ARID1A, ARID2, ARL5A, ARL8B, ARMC10, ARNT, ARRDC1, ASAP2,
ASB6, ASF1A, ASPSCR1, ASS1, ATAD2B, ATG13, ATG14, ATIC, ATL1, ATP11A, ATP13A3, ATP13A4, ATP1B3, ATP6V0C, ATP6V1H, ATP8B1-AS1, ATPAF1, ATR, ATXN1, ATXN2L, AURKAIP1, AUTS2, AXIN2, AZIN1, B3GALT4,
B3GALT9, B3GLCT, B4GALT4, B4GALT7, BACH2, BAIAP2L1, BARHL1, BASP1, BASP1-AS1, BATF3, BAZ2A, BBIP1, BCAP29, BCAR1, BCAR3, BCCIP, BCL11B, BCL7A, BCOR, BCYRN1, BDKRB2, BDNF-AS, BEND3, BEND6, BICD1,
BICDL1, BIVM, BMI1, BMP8A, BMP8B, BMPR1A, BMS1, BNIP3, BOLA3, BOLA3-DT, BPTF, BRD3, BRD3OS, BRF2, BSCL2, BTBD1, BTG3, BTK, BTNL9, C10orf88, C11orf24, C11orf68, C16orf95-DT, C17orf67, C17orf75,
C3orf80, C4orf36, C5orf24, C7orf25, C8orf33, C8orf88, C9orf163, CABIN1, CABLES1, CACNB3, CAD, CALCOCO1, CAMK1, CAMK2G, CAMLG, CAPN14, CAPN2, CAPN5, CAPRIN1, CARD19, CARHSP1, CARHSP1-DT, CBFB, CBX3P2, CBX4,
CCAR2, CCDC102A, CCDC106, CCDC112, CCDC159, CCDC57, CCDC7, CCDC88C, CCDC88C-DT, CCNJ, CCNL1, CCT6B, CD55, CD63, CD63-AS1, CDC20B, CDC25C, CDC42EP4, CDC42SE1, CDC42SE2, CDH23, CDIP1, CDK10, CDK14, CDK17,
CDK5RAP1, CDKN1A, CDRT15P3, CDT1, CEBPA, CEBPA-DT, CELF2, CELSR1, CENPBD1P, CENPC, CENPU, CEP57L1, CEP89, CERCAM, CERS6, CFAP206, CFAP410, CFAP52, CFAP77, CFDP1, CGN, CH25H, CHCHD4, CHCHD6, CHD3,
CHFR, CHLSN, CHMP7, CHRNA3, CHROMR, CHSY1, CHTF18, CILK1, CIRBP, CISD3, CITED2, CIZ1, CKAP4, CLASP2, CLCN2, CLCN7, CLIP2, CLK3, CLN6, CLOCK, CLPB, CLPTM1L, CLTB, CLUH, CMTM7,
CNOT6, CNP, COBLL1, COG2, COIL, COL13A1, COL14A1, COL19A1, COMMD1, COMMD2, COMT, COMTD1, COPS5, COPS7B, COPS9, COQ5, COQ8B, CORO2B, CORO7, CPQ, CPSF1, CRBN, CRK, CRLF3, CRTC1,
CSNK1G2, CSNK1G3, CSPP1, CST3, CSTB, CT62, CT66, CT75, CTBP1, CTBP1-DT, CTBP2, CTCF, CTNNAL1, CTNNB1, CTR9, CTSB, CTU2, CUL4A, CUX1, CYB5R3, CYBRD1, CYFIP2, CYREN, DBNDD2, DCAF17,
DCAF8-DT, DCK, DCP1A, DCUN1D2, DDHD2, DDI2, DDX1, DDX11L10, DDX11L5, DDX18, DDX23, DDX50, DDX51, DDX55, DECR2, DEDD, DEF8, DEK, DENND10, DENND6A, DENND6A-DT, DESI2, DGCR8, DGKE, DHFR,
DHRS13, DHRS3, DHRS7, DHX30, DHX8, DICER1, DICER1-AS1, DIDO1, DLC1, DLEU2, DLST, DLX6, DMAC2L, DMAP1, DMGDH, DNAAF19, DNAAF5, DNAAF8, DNAJC11, DNAJC2, DNAJC5, DNAJC6, DNLZ, DNM1, DNMT3A,
DNMT3B, DNPH1, DOC2A, DOCK5, DOCK6, DOCK7, DOCK7-DT, DOCK8, DONSON, DPH5, DPH5-DT, DPH7, DPP9, DPY19L1, DPY19L4, DRAP1, DRC4, DSC3, DST, DSTYK, DTNB, DUS1L, DUSP13B, DUSP16, DUSP22,
DYNC1I2, DYNC2I2, DYRK1A, E2F3, EBF3, EDC4, EEA1, EEF1A1P23, EEF1D, EEF2K, EEFSEC, EFCAB14, EFNB1, EFR3B, EFTUD2, EHD3, EIF2B5, EIF3E, EIF3F, EIF3G, EIF4E2, EIF4ENIF1, EIF5, ELAC1, ELAPOR2,
ELAVL1, ELAVL2, ELL3, ELOA-AS1, ELOVL6, EME2, EML3, EMX2, EMX2OS, EN2, EN2-DT, ENC1, ENGASE, ENPP3, ENSG00000115239, ENSG00000120709, ENSG00000124593, ENSG00000137843, ENSG00000154874, ENSG00000164616, ENSG00000172014, ENSG00000181222, ENSG00000196295, ENSG00000197182, ENSG00000203709,
ENSG00000206120, ENSG00000215154, ENSG00000215790, ENSG00000215878, ENSG00000220412, ENSG00000223935, ENSG00000225264, ENSG00000226580, ENSG00000227141, ENSG00000227589, ENSG00000227790, ENSG00000228175, ENSG00000229582, ENSG00000229931, ENSG00000230185, ENSG00000230641, ENSG00000230955, ENSG00000233058, ENSG00000233396, ENSG00000233492, ENSG00000233639, ENSG00000234076, ENSG00000234233, ENSG00000234571, ENSG00000234789,
ENSG00000235159, ENSG00000235354, ENSG00000236153, ENSG00000237863, ENSG00000238287, ENSG00000239445, ENSG00000240063, ENSG00000242337, ENSG00000243993, ENSG00000244036, ENSG00000244300, ENSG00000244879, ENSG00000245958, ENSG00000246250, ENSG00000247324, ENSG00000248587, ENSG00000249069, ENSG00000250762, ENSG00000251604, ENSG00000251670, ENSG00000253320, ENSG00000253669, ENSG00000254271, ENSG00000254333, ENSG00000254732,
ENSG00000254929, ENSG00000256030, ENSG00000256632, ENSG00000257327, ENSG00000258325, ENSG00000258384, ENSG00000258446, ENSG00000258691, ENSG00000258881, ENSG00000258957, ENSG00000258999, ENSG00000259347, ENSG00000259424, ENSG00000259685, ENSG00000259784, ENSG00000259943, ENSG00000260572, ENSG00000260729, ENSG00000260735, ENSG00000261485, ENSG00000262660, ENSG00000264300, ENSG00000264538, ENSG00000265028, ENSG00000266441,
ENSG00000267001, ENSG00000267475, ENSG00000267699, ENSG00000267986, ENSG00000270607, ENSG00000271040, ENSG00000272277, ENSG00000272438, ENSG00000272562, ENSG00000272657, ENSG00000272721, ENSG00000272853, ENSG00000272894, ENSG00000272916, ENSG00000273154, ENSG00000273472, ENSG00000273674, ENSG00000274430, ENSG00000274922, ENSG00000275198, ENSG00000275646, ENSG00000276087, ENSG00000276784, ENSG00000277524, ENSG00000277602,
ENSG00000277782, ENSG00000278013, ENSG00000279140, ENSG00000279212, ENSG00000279369, ENSG00000279422, ENSG00000279527, ENSG00000279752, ENSG00000279886, ENSG00000280232, ENSG00000280890, ENSG00000280893, ENSG00000282996, ENSG00000283332, ENSG00000283352, ENSG00000283411, ENTPD1-AS1, EP400, EPB41, EPB41L3, EPB41L4B, EPCAM, EPHA3, EPHA4, EPHA8,
ERC1, ERCC6L2, ERCC6L2-AS1, ERI1, ERLEC1, ERLIN1, ERN1, ESYT1, ETV3, EWSR1, EXD2, EXD3, EXO5, EXOSC3, EXOSC6, EZR, FAAH, FAAP24, FABP5P3, FADD, FADS3, FAM133B, FAM169A, FAM174C, FAM187A,
FAM193A, FAM228B, FAM3C, FAM43A, FAM47E, FAM66C, FASN, FASTK, FAXC, FBH1, FBRS, FBXL13, FBXL17, FBXL3, FBXL5, FBXO22, FBXO34, FBXO34-AS1, FBXO45, FBXO9, FBXW2, FER1L6-AS1, FGF19, FGF9, FGFR1,
FHAD1, FHL2, FKBP4, FKBP5, FLOT2, FLT4, FOSL1, FOXB1, FOXC1, FOXD3-AS1, FOXK2, FOXN3, FOXRED2, FRA10AC1, FRG1, FRG1-DT, FRMD5, FRS3, FSTL3, FTCDNL1, FXN, FXR1, FZD1, FZD4, FZD4-DT,
FZD5, G2E3, G6PD, GABPB1, GABPB2, GALNT2, GAN, GARRE1, GARS1, GASK1A, GATA2, GATC, GCFC2, GCLC, GCLM, GCN1, GCSH, GDNF, GEMIN7, GFER, GFM1, GFM2, GFPT1, GFRA3, GFUS,
GIN1, GINS4, GK5, GLDC, GLI3, GLIDR, GNAI1, GNAL, GNB2, GNB4, GNG12-AS1, GNG3, GOLGA3, GPATCH2L, GPLD1, GPNMB, GPR12, GPR137C, GPRC5B, GRAMD1C, GREB1L, GREB1L-DT, GRIK4, GRK2, GRM8,
GSE1, GSTCD, GTF2H4, GTF2IP12, GTF3C3, GTPBP3, GUSB, H1-0, H3-3A, H4C4, H6PD, HACD1, HAPSTR1, HARBI1, HCFC1, HDDC2, HDGF, HEBP2, HEG1, HELZ, HERPUD2, HERPUD2-AS1, HES6, HEXA, HEXA-AS1,
HEXB, HEXD, HEY2, HIC1, HIF1A-AS3, HINT3, HIVEP2, HLA-DQA1, HLTF, HMG20A, HMGA2, HMGB1, HMGN4, HNRNPR, HOXA-AS3, HOXB3, HOXB9, HOXD11, HOXD8, HPS1, HS3ST3A1, HSF2BP, HSPA12A, HSPD1, HSPE1,
HSPE1-MOB4, HSPG2, HTR5A, HTR7, IBA57, IBA57-DT, ID2, ID2-AS1, ID4, IDH1, IDH1-AS1, IDH2, IFFO2, IFI6, IGF2BP2, IGF2BP3, IGFL4, IGHMBP2, IKBKG, IKZF3, IL12A-AS1, IL17RC, IL18R1, ILDR2, IMPA2,
IMPACT, IMPDH1, INCA1, INF2, ING2, ING2-DT, INPP1, INPP4B, INPP5A, INPPL1, INSR, INTS1, INTS10, INTS12, INTS6, INTS6-AS1, INTU, IPO5, IQGAP2, IQSEC1, IRF1, IRS4, ISLR2, ISM1, ISOC1,
ITFG2-AS1, ITGB5, ITM2B, ITPK1, ITPR3, ITSN2, IZUMO4, JADE1, JAKMIP1, JAKMIP1-DT, JAKMIP2, JMJD1C, JMJD4, JMJD8, JPX, JUND, JUP, KAT14, KAT2B, KAT6A, KCNC4, KCNC4-DT, KCNH1, KCNJ2, KCNJ2-AS1,
KCNMA1, KCNQ5, KCTD15, KCTD18, KCTD6, KCTD7, KCTD8, KDM3B, KIAA0232, KIAA0319L, KIAA1958, KIF1C, KIF26B, KLF6, KLHL17, KLHL9, KLLN, KMT2A, KMT2C, KMT5B, KRABD5, KRR1, KRT8, L2HGDH, LACTB2-AS1,
LAGE3, LAMP1, LARGE1, LARP1B, LASP1, LATS2, LCP2, LEF1-AS1, LEMD2, LEPR, LEPROT, LGALSL, LGR5, LHPP, LIG4, LIMCH1, LIMD1, LIMD2, LIN7C, LINC00327, LINC00667, LINC00680, LINC01140, LINC01159, LINC01315,
LINC01359, LINC01547, LINC01775, LINC01780, LINC02029, LINC02093, LINC02166, LINC02593, LINC02709, LINC02762, LINC02846, LINC02980, LINC02981, LINC03143, LITATS1, LMBR1, LMF2, LMO2, LOC100505942, LOC101927702, LOC101927993, LOC101929536, LOC101929566, LOC105369167, LOC105372480,
LOC124900275, LOC124900476, LOC124903031, LOC124904890, LOC127814295, LOC730668, LOXL1-AS1, LPIN1, LRFN2, LRIG3, LRIG3-DT, LRP6, LRRC37A3, LRRC37B, LRRC49, LRRC8C, LRRC8C-DT, LRRD1, LSG1, LSM14A, LSM14B, LTBP3, LTV1, LUC7L, LUZP1,
LY6K, LYPLA1, LZIC, MACF1, MAFA, MAFG, MAGEF1, MAHAC, MALT1, MAML3, MAN2A2, MANEAL, MAP3K21, MAP3K4, MAP4K4, MAP4K5, MAP7-AS1, MAPK10, MAPK4, MAPK8, MAPK8IP1, MAPK8IP2, MAPKAPK3, MARCHF10, MARCHF3,
MARCHF8, MARF1, MARK4, MARVELD2, MAU2, MAZ, MBNL3, MBTPS2, MCFD2, MCM3AP, MCMBP, MCUB, MDM2, MED14, MED23, MEF2C, MEF2C-AS1, MELTF-AS1, MEMO1, METTL15, METTL21A, METTL5, METTL8, METTL9, MFSD1,
MFSD6, MGAT1, MGAT5B, MIB2, MICU3, MIDEAS, MIER2, MIF4GD, MIF4GD-DT, MILIP, MINAR1, MINCR, MINDY2, MINDY2-DT, MIOS, MIR1302-3, MIR153-1, MIR1538, MIR193A, MIR3188, MIR3190, MIR31HG, MIR3613, MIR3663, MIR4500HG,
MIR4515, MIR4634, MIR4672, MIR4674, MIR5188, MIR615, MIR661, MIR7977, MIR9-3HG, MKNK2, MKRN1, MKRN2, MLXIP, MMP15, MNS1, MNT, MOB3A, MOB4, MON1A, MPHOSPH9, MREG, MRO, MRPL12, MRPL21, MRPL38,
MRPL39, MRPL4, MRPL58, MRPS12, MRPS17, MRPS31, MRPS31P5, MRPS34, MRPS6, MSANTD2, MSANTD2-AS1, MSH3, MSX1, MT2A, MTERF3, MTERF4, MTF1, MTF2, MTFMT, MTG1, MTHFD1L, MTIF2, MTRFR, MTUS1, MXRA7,
MYO1B, MYO5B, MYOF, MYOM3, MZT2B, NAA30, NAAA, NADK2, NAE1, NAGPA, NALT1, NAV2, NBPF12, NBPF19, NCAPG2, NCAPH2, NCBP1, NCDN, NCOA2, NCOA5, NDE1, NDST1, NDST2, NDUFAB1, NDUFAF1,
NDUFB10, NDUFB9, NDUFC2, NDUFC2-KCTD14, NDUFS7, NEDD1, NELFB, NEO1, NET1, NFAT5, NFATC3, NFE2L2, NFKBIA, NFKBIZ, NHSL1, NIPBL, NIPSNAP2, NKAIN2, NKAPP1, NKIRAS1, NME3, NMNAT1, NOC2L, NOC3L, NOC4L,
NOL9, NOM1, NOP56, NOTCH1, NOXA1, NOXO1, NPLOC4, NPTX1, NPW, NR2F1, NR3C1, NRF1, NRXN2, NSA2, NSD3, NSFL1C, NSG2, NSL1, NT5DC3, NTAN1, NTHL1, NTN3, NUDT16-DT, NUDT19, NUDT6,
NUF2, NYAP1, OCRL, OGFOD3, OGT, OLFM1, OPA1, OSBP2, OSTM1, OTUB2, OTUD3, OTUD7B, P4HA1, PALLD, PAM, PAN3, PAQR4, PARM1, PARP12, PAX6, PAXIP1, PAXIP1-DT, PBLD, PBX1, PBX3,
PCBP2, PCED1A, PCGF2, PCGF5, PCID2, PCLAF, PCMTD2, PCOLCE, PDE6D, PDE8A, PDGFA, PDGFA-DT, PDIA4, PDIA6, PDK3, PDS5A, PDSS1, PDXDC1, PDXK, PEAK1, PEBP4, PET117, PEX10, PFKFB3, PFN4,
PGM5P2, PGP, PHACTR3, PHF19, PHIP, PHLDA3, PHRF1, PIAS3, PIEZO1, PIGO, PIGO-AS1, PIK3CB, PIM1, PIP4K2B, PITHD1, PITPNA, PITPNC1, PKM, PKMYT1, PKN2, PLCB4, PLCG1, PLD6, PLEC, PLEKHG4,
PLEKHG5, PLEKHM3, PLEKHO1, PLPP5, PLPP6, PLXDC1, POFUT3, POLB, POLE, POLI, POLR1B, POLR2C, POLR2H, POLR3C, POM121, PON2, POU2F2, POU6F2, PPHLN1, PPIA, PPIL6, PPIP5K2, PPM1A, PPM1L, PPP1CC,
PPP1R12A, PPP1R13B, PPP1R13B-DT, PPP1R37, PPP1R3B, PPP2R5C, PPP3CA, PPP6R1, PPP6R3, PRDM10, PRDM11, PRDM4, PRELID3A, PRICKLE2, PRKAB1, PRKAB2, PRKAR2A, PRKAR2A-AS1, PRKD3, PRKD3-DT, PRKG1, PRMT2IP, PRRT2, PRRT3-AS1, PRSS23,
PRSS27, PSMC2, PSMD14, PSMD14-DT, PSMF1, PSMG3, PSMG3-AS1, PSTK, PTAR1, PTDSS1, PTEN, PTENP1, PTENP1-AS, PTGES2, PTGES2-DT, PTGFRN, PTGR3, PTK7, PTMA, PTOV1, PTOV1-AS1, PTPA, PTPN11, PTPN13, PTPN18,
PTPN2, PTPN21, PUM3, PXK, PXMP2, PYGL, QKI, QSER1, R3HCC1, RAB11A, RAB11FIP5, RAB3IP, RAB3IP-DT, RAD52, RAET1E-AS1, RANBP17, RANBP9, RAPGEF3, RASD1, RASD2, RBBP5, RBFA, RBM45, RBMS3, RBPMS,
RCCD1, RCN1, RCN2, RCOR1, RCOR2, RCOR3, RDX, REEP3, RERE, RERG, RESF1, REST, REXO1, RFFL, RFT1, RGL2, RGMB-AS1, RGS5, RGS7, RHBDD2, RHBDD3, RHBDF1, RHCE, RHOBTB2-AS1, RHOT2,
RHPN2, RIBC1, RIPOR1, RMDN2, RMND5B, RMP24, RNA5SP283, RNA5SP456, RNASEH2B, RNF11, RNF115, RNF130, RNF135, RNF138, RNF166, RNF170, RNF19B, RNF217, RNF24, RNF38, RNPEP, RNU1-38P, RNU2-2, RNVU1-15, RNVU1-27,
ROGDI, ROM1, RPH3AL, RPL15, RPL17, RPL17-C18orf32, RPL36A, RPL36A-HNRNPH2, RPL37, RPL6, RPN1, RPP21, RPRM, RPRML, RPS17, RPS26, RPS3, RPS4XP16, RPS7, RPUSD1, RRM2, RRN3, RRP1, RRP15, RRP1B,
RSAD1, RSPH3, RTL9, RUSC1, RUSF1, RUSF1-DT, RXYLT1, RYK, S100A10, S100A4, SALL1, SAMD11, SAMD4B, SAMTOR, SAP30, SAP30-DT, SARAF, SARS2, SATB2, SAV1, SBF2-AS1, SCAMP1, SCAMP1-AS1, SCAND1, SCARB1,
SCARB2, SCN8A, SCRIB, SCRN1, SDE2, SEC13, SEC16A, SEC24B, SEC61A2, SECISBP2, SECISBP2L, SEH1L, SELENBP1, SELENOH, SELENOO, SELENOOLP, SEMA3C, SEMA3D, SEMA6A, SENP5, SENP6, SEPHS1, SEPTIN5, SEPTIN9, SERP1,
SERP2, SERPINE2, SESN1, SETD2, SF3A3, SFXN1, SGF29, SGMS2, SGO2, SH3BGRL2, SH3GL1, SHF, SHISA4, SHOC2, SIAH1, SIAH2, SIDT2, SIK2, SIRAL2, SIX1, SKIDA1, SKIL, SLBP, SLC12A2, SLC12A2-DT,
SLC12A7, SLC12A9, SLC16A10, SLC1A1, SLC1A4, SLC20A2, SLC25A10, SLC25A29, SLC25A51, SLC25A6, SLC2A1-DT, SLC35A3, SLC35B2, SLC35E2B, SLC35G1, SLC37A3, SLC38A1, SLC39A11, SLC39A13, SLC39A14, SLC39A3, SLC41A2, SLC41A3, SLC41A3-AS1, SLC44A1,
SLC45A3, SLC5A3, SLC66A1, SLC66A2, SLC9A1, SLC9D1, SLX9, SMAD2, SMAD3, SMAD5, SMAD6, SMAD7, SMARCC2, SMARCD2, SMC1A, SMG8, SMIM10, SMIM12, SMIM2-AS1, SMKR1, SMPD2, SMPD4, SMYD2, SNAI1, SNAP25-AS1,
SNAP47, SNAP91, SNCA, SNHG12, SNHG17, SNORA16A, SNORD13, SNORD15A, SNORD58A, SNORD58B, SNRK, SNX19, SNX24, SOAT1, SOCS2, SOCS2-AS1, SOD2, SORBS3, SP3, SPACA9, SPAG7, SPATA20, SPOCK1, SPRED2, SPRING1,
SPSB4, SQSTM1, SRCIN1, SRD5A3-AS1, SREBF2, SRF, SRPK2, SRRM2, SRRM2-AS1, SRRM3, SRSF3, SRXN1, SSBP2, ST3GAL6, STAC, STARD7, STAT1, STEAP1, STIM2, STK3, STMN3, STMP1, STOML1, STRADB, STRIP1,
STUB1, STUM, STX16, STX16-NPEPL1, STX18, STX18-AS1, STX8, STXBP5L, SUDS3, SUGP1, SUMO2, SUV39H2, SYDE2, SYN1, SYNGR2, SYNJ2, SYNM, SYNRG, SYT4, TAB2, TACC3, TACO1, TAFA2, TAGLN2, TAOK1,
TARBP1, TARS2, TAS1R1, TATDN1, TATDN3, TBC1D10A, TBC1D13, TBC1D19, TBC1D5, TBCD, TBL1XR1, TBL3, TCAIM, TCF3, TCF4, TCP11L1, TDRD7, TDRP, TEAD1, TEDC2-AS1, TEFM, TELO2, TENT2, TES, TET3,
TEX261, TEX30, TEX38, TFAP2A, TFAP4, TFDP1, TFRC, TGFB3, THAP10, THAP3, THBS1, THEM4, THSD4, TIGD1, TIMM29, TIPARP, TJP3, TLNRD1, TM4SF19-AS1, TM7SF3, TMC7, TMCC2, TMEM121, TMEM129, TMEM132B,
TMEM150A, TMEM187, TMEM222, TMEM242, TMEM263, TMEM263-DT, TMEM41A, TMEM43, TMEM70, TNFRSF10C, TNIP2, TNPO1, TNPO3, TNRC6A, TNRC6C, TOB2, TOM1L2, TOP3B, TOP6BL, TOPBP1, TOR2A, TP53I11, TP53TG5, TPD52, TPD52L1,
TPH2, TPI1P2, TPM1, TPM4, TPPP, TPRA1, TRABD-AS1, TRADD, TRAK2, TRAM1, TRAM2, TRAM2-AS1, TRDMT1, TRIAP1, TRIM11, TRIM13, TRIM24, TRIM3, TRIM36, TRIM47, TRIM67, TRIP4, TRPC4AP, TSC2, TSC22D2,
TSEN15, TSHR, TSHZ1, TSPAN10, TSSK3, TSTD2, TTC21B, TTC7A, TTI2, TTLL1, TUBB3, TWF1, TXNDC11, TXNDC16, TXNL4A, TXNRD1, TXNRD2, TYK2, TYMS, UBC, UBE2D2, UBE2E3, UBE2F, UBE2F-SCLY, UBE2H,
UBE2I, UBE2J2, UBE2Q1, UBE2Q2, UBE4B, UBTF, UBXN2A, UCHL1-DT, UCKL1, ULBP1, ULK2, ULK3, UNC119, UNC13A, UQCRFS1-DT, UROS, USF2, USP10, USP12, USP14, USP15, USP22, USP25, USP30, USP39,
USP45, UXS1, VANGL1, VANGL2, VARS2, VAV2, VKORC1L1, VPS13D, VPS16, VPS25, VPS36, VPS37B, VPS37D, VPS4A, VPS51, VPS9D1, VSIR, VSTM2L, WASH3P, WDFY3-AS2, WDR24, WDR36, WDR47, WDR53, WDR74,
WDR76, WNK1, WNT2B, WNT5A, WNT5B, WRNIP1, WWTR1, XIST, XK, XPO7, XPOTP1, XTBD1, XXYLT1, YAF2, YAP1, YAP1-DT, YBEY, YIPF2, YTHDF1, YWHAG, YY1, Y_RNA, Z99943.1, ZBED11, ZBTB21,
ZBTB34, ZBTB35, ZBTB4, ZBTB7C, ZC3H12A, ZC3H6, ZCCHC2, ZDHHC1, ZDHHC4, ZEB2, ZER1, ZFAND5, ZFP30, ZFP62, ZFP69B, ZFX, ZFX-AS1, ZFYVE9, ZGPAT, ZKSCAN2, ZKSCAN2-DT, ZMIZ1, ZMIZ1-AS1, ZMPSTE24, ZNF143,
ZNF143-AS1, ZNF185, ZNF205, ZNF213-AS1, ZNF23, ZNF236, ZNF236-DT, ZNF251, ZNF264, ZNF271P, ZNF276, ZNF318, ZNF326, ZNF395, ZNF398, ZNF410, ZNF503, ZNF503-AS2, ZNF521, ZNF577, ZNF579, ZNF593, ZNF598, ZNF605, ZNF608,
ZNF609, ZNF629, ZNF649-AS1, ZNF704, ZNF706, ZNF76, ZNF767P, ZNF770, ZNF775, ZNF783, ZNF786, ZNF821, ZNF839, ZNF892, ZNRF2, ZSCAN12, ZSCAN16-AS1, ZSCAN25, ZSCAN30, ZSCAN9, ZZZ3
